Organism: Gallus gallus
Source: Gene Ontology annotations
Aspect: biological process
Evidence codes: IEA electronic annotation

Genes annotated directly (1):
- FOXJ1 (forkhead box J1): involved in, IEA

GO term: negative regulation of humoral immune response mediated by circulating immunoglobulin
Any process that stops, prevents, or reduces the frequency, rate, or extent of a humoral immune response mediated by circulating immunoglobulin.
Identifier: GO:0002924
Synonyms: down regulation of humoral immune response mediated by circulating immunoglobulin; down-regulation of humoral immune response mediated by circulating immunoglobulin; downregulation of humoral immune response mediated by circulating immunoglobulin
Parent terms: is a negative regulation of immunoglobulin mediated immune response; is a negative regulation of humoral immune response; is a regulation of humoral immune response mediated by circulating immunoglobulin
Regulates: negatively regulates humoral immune response mediated by circulating immunoglobulin
